# ARL6IP1

Organism: Homo sapiens
Source: miEAA, NPInter precursor

microRNAs (3):
- hsa-mir-181c
- hsa-mir-181d
- hsa-mir-411
